Set: raf
Organism: Homo sapiens
Source: Harmonizome dataset Phosphosite Textmining Biological Term Annotations
Set type: biological term
Association: protein-biological term associations by occurrence of biological term in abstracts of publications describing phosphosite on protein
Measurement: association by text-mining

Genes (49):
- MAP2K2 (mitogen-activated protein kinase kinase 2)
- PDPK1 (3-phosphoinositide dependent protein kinase 1)
- MDM2 (MDM2 proto-oncogene)
- BCL2L11 (BCL2 like 11)
- ETS2 (ETS proto-oncogene 2, transcription factor)
- MAP2K1 (mitogen-activated protein kinase kinase 1)
- IL6ST (interleukin 6 cytokine family signal transducer)
- SPRY2 (sprouty RTK signaling antagonist 2)
- RELA (RELA proto-oncogene, NF-kB subunit)
- KSR1 (kinase suppressor of ras 1)
- MAPK1 (mitogen-activated protein kinase 1)
- PRKCA (protein kinase C alpha)
- STMN1 (stathmin 1)
- PEBP1 (phosphatidylethanolamine binding protein 1)
- PAK1 (p21 (RAC1) activated kinase 1)
- LCK (LCK proto-oncogene, Src family tyrosine kinase)
- RPS6KA3 (ribosomal protein S6 kinase A3)
- NPM1 (nucleophosmin 1)
- MAPK3 (mitogen-activated protein kinase 3)
- PRKCD (protein kinase C delta)
- CREB1 (cAMP responsive element binding protein 1)
- ELK1 (ETS transcription factor ELK1)
- YWHAZ (tyrosine 3-monooxygenase/tryptophan 5-monooxygenase activation protein zeta)
- ARAF (A-Raf proto-oncogene, serine/threonine kinase)
- GSK3B (glycogen synthase kinase 3 beta)
- PLK1 (polo like kinase 1)
- TNNT2 (troponin T2, cardiac type)
- STAT1 (signal transducer and activator of transcription 1)
- STAT3 (signal transducer and activator of transcription 3)
- GSK3A (glycogen synthase kinase 3 alpha)
- HRAS (HRas proto-oncogene, GTPase)
- RAF1 (Raf-1 proto-oncogene, serine/threonine kinase)
- FOXO1 (forkhead box O1)
- BAD (BCL2 associated agonist of cell death)
- MYC (MYC proto-oncogene, bHLH transcription factor)
- NTRK1 (neurotrophic receptor tyrosine kinase 1)
- YWHAQ (tyrosine 3-monooxygenase/tryptophan 5-monooxygenase activation protein theta)
- AKT1 (AKT serine/threonine kinase 1)
- PXN (paxillin)
- BRAF (B-Raf proto-oncogene, serine/threonine kinase)
- MAPK7 (mitogen-activated protein kinase 7)
- PRKCB (protein kinase C beta)
- PLA2G4A (phospholipase A2 group IVA)
- RB1 (RB transcriptional corepressor 1)
- RIN1 (Ras and Rab interactor 1)
- CEBPB (CCAAT enhancer binding protein beta)
- SRC (SRC proto-oncogene, non-receptor tyrosine kinase)
- MAP2K4 (mitogen-activated protein kinase kinase 4)
- LIPE (lipase E, hormone sensitive type)
